Organism: Xenopus tropicalis
Source: Alliance of Genome Resources disease annotations
Evidence codes: IEA electronic annotation

Associated genes (1):
- scn5a (sodium channel, voltage gated, type V alpha subunit): implicated via orthology, IEA based on SCN5A (Hsa), Scn5a (Mmu)

Disease: Brugada syndrome 1
A Brugada syndrome that has material basis in heterozygous mutation in the SCN5A gene on chromosome 3p22.
Identifier: DOID:0110218
Synonyms: BRGDA1; right bundle branch block, St segment elevation, and sudden death syndrome
Parent terms: is a Brugada syndrome; is a autosomal dominant disease
